Organism: Homo sapiens
Source: ChEA3, ARCHS4 co-expression library
Content: the 300 genes whose expression follows the factor's most closely across public RNA-seq samples

Co-expressed genes (300):
PLA2G15, THAP12P7, TRAJ57, EIF4B, XPO1, IPO7, ZDHHC20, TMPO, DHX9, TPT1, WDR82, DDX21, UHMK1, UBA2, EEF1A1, TOPBP1, LRPPRC, EEF1G, PDS5A, PPP4R2, ATP11B, RAD21, RBBP8, STT3B, CBX3,
TMEM123, PPP1CC, TNKS2, USP1, RPL4, URI1, LMNB1, YBX1, SRSF1, NUFIP2, EIF3E, MTPN, HNRNPL, THAP12P8, ATAD2, CASS4, ANAPC1, NUP153, SSRP1, NAA50, TNPO1, RAD23B, ARHGAP11A, BLTP2, MBNL1,
ZNF17, ANP32A, RBM12, ESYT2, TRIP12, KPNB1, SP1, HNRNPU, SFPQ, EMB, RNF169, TOMM70, ZFP91, PTBP3, RPL9P8, MCMBP, CSDE1, CNOT1, CHML, CLTC, MTA2, NRAS, ABCE1, AGPS, PABPC1,
KDSR, SERBP1, ACTR2, PPP4R3A, ISY1-RAB43, THAP12P1, HDGF, STRN, CBFB, ICE1, DEK, THEMIS, NUP205, EIF3A, PRKDC, CANX, PAK2, XPOT, OR4L1, SPCS3, CEP55, RACGAP1, TM9SF3, EIF3B, IKZF1,
ZNF367, RBM27, GNA13, APH1A, NUDT21, KIF11, SMC4, BTBD1, NCAPD2, ETF1, PANK3, TRIM60P10Y, NMTRS-TGA3-1, IGHD1-1, IGHD1-14, IGHD1-20, IGHD1-26, IGHD1-7, IGHD1OR15-1A, IGHD1OR15-1B, IGHD2-21, IGHD4-11, IGHD4-17, IGHD4-23, IGHD4-4,
IGHD4OR15-4A, IGHD4OR15-4B, IGHD5-12, IGHD5-18, IGHD5-24, IGHD5-5, IGHD5OR15-5A, IGHD5OR15-5B, IGHD6-13, IGHD6-19, IGHD6-25, IGHD6-6, IGHD7-27, IGHVIII-22-2, TRBD1, TRDD1, TRDD2, TRDD3, ELOCP4, KRTAP5-14P, PTPN11, CAPRIN1, PHPT1, ELOCP13, RPL12,
TSPY21P, ETS1, RPLP0, FAM120A, IGHD3OR15-3A, IGHD3OR15-3B, ROMO1, YWHAEP2, THAP12P3, MTND3P3, BMI1, TSPY16P, ZNF502, HNRNPK, IGHD2OR15-2A, IGHD2OR15-2B, CNN2P9, RPSA, GPBP1L1, ANLN, LRRC59, ELOCP9, HEATR1, HSPA8, NSUN2,
SMARCD2, KTN1, IPO5, ZNF664, U2AF2, CDY8P, RTL8C, IARS2, ZNF189, NOL11, ELK4, HNRNPUL1, RCC2, SMCR8, UBTF, LBR, SUZ12, USP7, MED13, WAPL, TCF20, UBE3C, CKAP5, MTND3P20, GABPA,
UBP1, RPS4X, JADE2, RPL7A, SLK, GSPT1, CAND1, STAG1, PABPC4, USP24, M6PR, RCC1, DDB1, SCAF8, CLPTM1L, NOP14, BIVM-ERCC5, MBD2, BAZ1B, TASOR2, CDK6, NSD2, CSAG4, TPX2, NAP1L1,
FAM91A1, PPP1R8, G3BP1, ODC1, HNRNPF, PRPF19, IGKV2D-36, SYNCRIP, ZC3H11A, CHD4, DIAPH1, TRAV8-4, MDFIC, PPP4R3B, MSN, TCEA1, CREBZF, ERBIN, TRA2B, STARD7, NEMP1, INCENP, AHCTF1, SLC38A1, CDV3,
DHX15, FAM20B, PTP4A2, COA3, KCTD20, NUS1, TFDP1, GCN1, STAT1, EPRS1, NOP9, MEX3C, UBR5, FAM168B, U2SURP, ALYREF, GABARAP, CRIPTOP1, MED13L, UGGT1, RPL26, NDUFA13, FAM107B, PPTC7, RC3H2,
OTUD4, NUP50, REST, DLG1, NDC1, RPL23AP42, USP9YP24, ELOCP10, ELOCP34, HNRNPA3, NUP210, ZDHHC5, ADIPOR2, DDX3X, SNRNP200, IRAK1, SF1, OPA1, ANAPC11, PTAR1, PI4K2B, TRAV2, MCM8, KDM1A, DDX42

Transcription factor: THAP12 (THAP domain containing 12)
